# GO0018208 peptidyl proline modification

Organism: Mus musculus
Source: miEAA, miRWalk GO mature

microRNAs (7):
mmu-miR-181a-5p mmu-miR-24-3p mmu-miR-26a-5p mmu-miR-425-5p mmu-miR-149-5p mmu-miR-301b-3p mmu-miR-19b-3p
